Organism: Homo sapiens
Source: ChEA3, Enrichr query co-occurrence library
Content: the 300 genes that most often appear with the factor in gene lists submitted for enrichment analysis

Co-occurring genes (298):
EGR1, HOOK2, NCOA3, BHLHE40, ZNF625, ZNF700, SERPINB8, PXDN, ZNF136, DLEC1, SMIM29, ZNF627, LRIG1, ZNF433, FOS, ZNF443, GADD45B, ZNF44, ZNF91, ZNF763, ZNF440, PTP4A3, CHD6, POLR1B, CTDSP2,
PKN1, ZSCAN18, ZNF442, ZNF69, ZNF823, ZNF491, HHAT, EFNA2, PPP1R15A, THBS1, DDIT4, OSER1, RGS2, TXNIP, MELTF, FGFR1, BCL6, ZNF606, ZNF441, PRKCSH, JUN, ZNF844, COLEC11, ATF3, AURKB,
TSC22D1, ID3, ARID5B, ZNF160, ZNF564, TRAF3, ZFHX3, COL5A1, HOOK1, CADPS2, SMAD3, DDR2, SERPINE2, ABCA1, ICAM1, PHLDA1, PLAU, GDF15, RHOB, NIBAN1, PRSS23, FANCA, CDKN1A, PDPK1, MLF2,
PCDHB16, ZNF563, ITM2C, SRCAP, PIGU, PTPRF, CD44, ADM, TSC22D3, SOCS2, KLF6, DUSP12, KDM5B, FZD9, IRS2, MYC, SGK3, PRNP, KLF4, DDOST, FOSB, SOX9, ZNF586, HSPB1, SLC44A2,
LDLR, POPDC1, MYB, ZNF615, COL4A2, CHD9, NUAK1, CITED2, GNPDA1, TIMP2, CCND1, EFNB2, FZD2, SLC16A3, NFKBIA, ZFP36L1, NR3C1, PCDHGA5, NRP1, HMGB2, CAVIN1, ZNF788P, DHX15, POLR1G, ETS1,
FEM1C, DPYSL3, ZNF709, ZNF93, SPRY1, DHRS3, IRF1, TRIB1, LGALS1, ZNF682, S100A10, NFIA, CDKN1C, COL4A1, IGFBP3, PDE4D, H1-0, IFI6, ZNF43, JAG1, TINAGL1, ZFP36, FAT1, PALLD, DPYSL2,
SOX4, MX1, ISG20, SPRY2, JARID2, STAT1, FNDC3B, VSIG2, CHD7, SLC2A3, PGF, H1-2, NEURL1, ZNF211, SERPINE1, ZNF799, SOCS3, TGFB2, HEY1, CNN3, GADD45A, MYO5C, PLXNC1, TNS3, ID2,
PTCH1, PLK2, FERMT2, ZBTB20, FSTL1, ANGPTL4, TP53INP1, NREP, C1R, BTG2, PDE4DIP, HFE, PDE9A, ABCB1, BAMBI, ARHGEF40, ZNF14, ZNF266, ZNF100, MECOM, HERC5, ITGB8, CRIP2, CEBPD, ACTA2,
EHD1, SATB2, DDAH1, CPA4, H2BC21, STARD13, AXL, PFKFB4, COL18A1, EGR2, BCL11A, VCAN, TUBA1A, TCF7L2, ANXA1, ZNF419, CFLAR, ATP2B4, IGF2BP3, TGIF1, CLCF1, ZNF614, MUC1, PLPPR3, FBN1,
CAMK2N1, CHEK2, DHX8, CHST15, IGF1R, ZNF235, PRDM1, CALM1, CBLB, ZNF566, ZNF585A, ZNF594, ZNF302, ZNF829, ZNF223, ZNF347, ZNF404, OPTN, TRIM2, TENT5C, MARCKSL1, REXO2, TPM4, RHOU, DNMT1,
PITRM1, WNT5A, CDC42EP3, PMAIP1, ZNF607, ZNF248, ZNF493, ZNF222, ZNF570, ZNF439, LFNG, KDM6B, COL5A2, FHL2, HECA, MRTFA, ID1, LPAR1, CLIP2, UBL3, MARCKS, SLC19A1, MEIS1, ATXN1, CELSR1,
DUSP5, ZNF608, ZNF429, ZNF573, ZNF329, ZNF177, DNPEP, BAZ2B, CELF2, MCL1, GBP2, CDKN1B, ITPR2, CCND2, NAV2, BIRC3, TENT5A, TSPAN7, SGK1, SRGAP1, RHBDF1, TOB1, ARHGEF28

Transcription factor: ZNF20 (zinc finger protein 20)
